Transcription factor: ZNF385A (zinc finger protein 385A)
Species: Homo sapiens
Database: ChEA3 tissue library, breast
Content: genes co-expressed with the factor in samples of this tissue

Co-expressed genes (300):
SEMA3F, CNOT12, SPINT1, MAN2B2, JUP, BCAM, SERINC2, SLC9A1, SCAMP4, ZFYVE19, PLEKHH3, SIDT2, ADCY6, SLC52A3, ZNF467, IKZF4, RPAP1, ZBTB7B, TMEM63B, RUSF1, EPS8L1, ARHGAP1, CACFD1, SLC7A8, RP11-434D2.11,
PRM1, CAMSAP3, PRR14, PLXNB2, ATF6B, EVPLL, CROCCP5, RP11-375A20.1, MICALL2, TP53I11, SYVN1, MBD6, AK3P4, YBX1P8, DDR1, REEP6, TMEM184A, CRTC1, PRSS8, FAM43B, OR8B10P, TMEM25, SAXO5, ACVR1B, MPST,
FAM110A, TEP1, ANKMY1, IGFBP2, RP11-235D19.2, RP11-81A1.3, SPNS1, HNRNPKP3, LRP4, OR2W6P, RP11-544A12.5, DRP2, TBC1D3P4, CDCA4P3, AC084121.17, ATP6V0A1, EPHA1, RP13-177J6.1, RP13-177J6.2, IQSEC3P1, FKBP4P1, CASP1P1, MEP1B, GRM8, CLRN1,
CNN2P8, CORO2B, PIGQ, CRIP2, RP11-270B14.1, RP11-700E23.3, TMEM79, CACNB3, RP11-552J9.6, PCNPP2, RP11-168P6.2, RPL19P1, AIFM1P1, GAPDHP57, RP11-366M4.12, RUNDC1, AC007064.25, RBPJP7, RP11-140I16.2, CTD-2151A2.2, OR4U1P, TSEN15P1, CTBP2P5, ELK1P1, RP11-208C17.4,
VN1R6P, UBE2DNL, GDPD3, RP11-172C16.5, RPS27P1, SPHAR, AC073464.4, RP11-548K12.9, RP11-323I15.3, USP17L19, IGSF8, DVL3, SNRPCP6, RAB5B, SLC67A1, RP11-263I1.1, RP11-134G8.2, STATH, SGF29, ENTPD2, SSH3, CMA1, AC004911.2, SPATA31A5, MTND4P19,
RABEP2, CUL4AP1, AC074367.1, RP11-170L3.6, MTCYBP15, RP4-604G5.3, WBP1, SEC14L4, OR8B3, IZUMO3, RP11-34H11.6, FBRS, PLXNB1, RGL2, MKNK2, PGAP2, OR9A3P, OR7E145P, C19orf25, PIGFP3, MTCYBP27, TRIM51HP, ARSA, SUOX, AKT2,
OR5B1P, TMEM132A, NHSL3, TKFC, RP4-533D7.3, SLC10A3, BNIPL, H3P44, MTND6P7, IAPP, RP11-652G5.1, PLA2G4F, OFD1P6Y, TSBP1, CELSR1, BRDTP1, OR5B15P, RP11-359H3.4, GGT6, IGHV3OR16-15, ITGAD, TRPM4, B3GNT8, RP11-235E17.5, SH3BP1,
GRK7, NUAK2, RBPJP2, RPL23AP84, ROGDI, VPS39, TMEM129, UBE3D, FKBP4, MYO1A, POLL, RP11-638I8.1, SDR39U1, ST14, MUC1, DMRTC2, DCLK3, DNAJB2, ARHGAP27, RP11-174O3.4, TRBV6-8, ADGRG1, EPN3, ARRDC1, CNN2P6,
LYZL4, LARGE2, RPL3P2, CANT1, NIT1, CASP1P2, TSPAN16, GRN, UBXN6, RP11-498D10.8, TBC1D3P3, RDM1, DIRAS2, WDR70, TBC1D10B, RBCK1, CNKSR1, ABHD12, HOXC10, ATP6V0C, PRSS22, NCKAP5L, ACAD10, RPL7P14, THNSL2,
CALML3, SLC49A3, WDR24, RP11-84O12.2, ENTREP3, CTC-559E9.12, RPL7P53, RPS3AP39, SYTL1, FHL5, TMEM80, CARINH, ZNF213, DNAJC4, AP000347.4, TJP3, TSC2, P3H4, GAA, PPP1R13L, EFNA3, TRIM3, ZNF72BP, TPMT, SGSH,
SLC38A7, C6orf132, PLEKHG3, NTF6A, DAPK3, GHDC, CLCN2, CTB-60B18.22, SLC22A23, ATP13A2, OR2B8, CH17-38B12.4, ANKRD60, SHC1P2, NECTIN4, MAPRE3, TNFSF13, SOWAHA, ELMO3, TMEM127, NPDC1, MMP28, EML3, DBNL, RP11-1348G14.7,
CRELD1, PKP3, ASS1P5, TFAP2A, TBC1D17, FRMD8, ZER1, B3GAT3, WFS1, SEMA4B, FAM234A, RTKN, TNK2, C19orf81, TAGLN2, GPR137, MGRN1, CR1, KDM4B, AC074019.2, RPL23AP45, MAN2B1, TMEM259, LIMK2, CERS4
